Organism: Macaca mulatta
Source: Gene Ontology annotations
Aspect: cellular component
Evidence codes: IEA electronic annotation

Genes annotated directly (2):
- SNTG1: part of, IEA
- SNTG2: part of, IEA

GO term: syntrophin complex
A protein complex that includes alpha-, beta1-, beta2-syntrophins and syntrophin-like proteins; the syntrophin complex binds to the second half of the carboxy-terminal domain of dystrophin; also associates with neuronal nitric oxide synthase.
Identifier: GO:0016013
Parent terms: is a plasma membrane protein complex; part of dystrophin-associated glycoprotein complex
